Organism: Xenopus tropicalis
Source: Gene Ontology annotations
Aspect: molecular function
Evidence codes: IBA biological aspect of ancestor; ISS sequence or structural similarity

Genes annotated directly (2):
- slc25a42 (solute carrier family 25 member 42): enables, ISS
- slc25a17 (solute carrier family 25 member 17): enables, IBA

Further genes annotated to more specific terms (3):
- slc25a24 (solute carrier family 25 member 24)
- slc25a4 (solute carrier family 25 member 4)
- slc25a5 (solute carrier family 25 member 5)

GO term: ADP transmembrane transporter activity
Enables the transfer of ADP, adenosine diphosphate, from one side of a membrane to the other.
Identifier: GO:0015217
Parent terms: is a adenine nucleotide transmembrane transporter activity; is a purine ribonucleotide transmembrane transporter activity
Child terms with annotated genes: ATP:ADP antiporter activity (2); ADP:phosphate antiporter activity (1)
